# opioid peptide activity

Organism: Xenopus tropicalis
Source: Gene Ontology annotations
Aspect: molecular function
Evidence codes: IBA biological aspect of ancestor

Naturally occurring peptide that is an opioid (any non-alkaloid having an opiate-like effect that can be reversed by naloxone or other recognized morphine antagonist). These include Leu- and Met-enkephalin, dynorphin and neoendorphin, alpha, beta, gamma and delta endorphins formed from beta-lipotropin, various pronase-resistant peptides such as beta casamorphin, and other peptides whose opiate-like action seems to be indirect.

Genes annotated directly (3):
- penk (proenkephalin): enables, IBA
- pnoc (prepronociceptin): enables, IBA
- pdyn (prodynorphin): enables, IBA

Identifier: GO:0001515
Parent terms: is a receptor ligand activity
